SLC2A9 (Homo sapiens): relations recorded in curated interaction databases

SLC2A9 interacts with ARFGEF1 (BioGRID) [PMID 33961781]; CERS6 (BioGRID) [PMID 33961781]; COG1 (BioGRID) [PMID 33961781]; COG4 (BioGRID) [PMID 33961781]; ECPAS (BioGRID) [PMID 33961781]; EMC4 (IntAct) [PMID 31695625]; FLVCR1 (BioGRID) [PMID 33961781]; GBF1 (BioGRID) [PMID 33961781]; GK (BioGRID) [PMID 33961781]; HIP1R (BioGRID) [PMID 33961781]; INTS12 (BioGRID) [PMID 33961781]; IPO11 (BioGRID) [PMID 33961781]; ITM2B (IntAct) [PMID 31695625]; KNTC1 (BioGRID) [PMID 33961781]; MFSD9 (BioGRID) [PMID 33961781]; MTX3 (BioGRID) [PMID 33961781]; NDUFA3 (BioGRID) [PMID 33961781]; NOMO1 (BioGRID) [PMID 33961781]; ORMDL1 (BioGRID) [PMID 33961781]; OTULIN (BioGRID) [PMID 33961781]; PDXDC1 (BioGRID) [PMID 33961781]; RAI2 (BioGRID) [PMID 33961781]; SLC25A28 (BioGRID) [PMID 33961781]; SLC25A46 (BioGRID) [PMID 33961781]; SLC35B2 (BioGRID) [PMID 33961781].
SLC2A9 interacts with TKT (BioGRID) [PMID 26344197]; TRAPPC5 (BioGRID) [PMID 33961781]; TUBGCP4 (BioGRID) [PMID 33961781]; TVP23C (BioGRID) [PMID 33961781]; UQCRH (BioGRID) [PMID 33961781]; VPS50 (BioGRID) [PMID 33961781]; VPS52 (BioGRID) [PMID 33961781]; ZNF136 (BioGRID) [PMID 33961781]; ZWILCH (BioGRID) [PMID 33961781].